# Growth delay due to insulin-like growth factor type 1 deficiency

Organism: Homo sapiens
Source: Orphanet rare diseases and associated genes

Growth delay due to insulin-like growth factor I deficiency is characterised by the association of intrauterine and postnatal growth retardation with sensorineural deafness and intellectual deficit.

Associated genes (1):
- IGF1 (insulin like growth factor 1): disease-causing germline mutation(s), PMID:8857020 PMID:14684690

Identifier: ORPHA:73272
Parent terms: is a Rare syndromic intellectual disability without multiple congenital anomalies/dysmorphic syndrome; is a Growth hormone insensitivity syndrome
